# interventricular septum endocardial lining

Organism: Mus musculus
Source: Alliance of Genome Resources curated wild-type expression
Aspect: anatomical structure

Genes expressed here (6):
- Dchs1 (dachsous cadherin related 1): (TS21, knock-in reporter) PMID:40497950
- Nrp1 (neuropilin 1): (TS20, immunohistochemistry) PMID:8575331
- Nrg1 (neuregulin 1): (TS23, RNA in situ) PMID:9342050; (TS26, RNA in situ) PMID:9342050
- Cxcl12 (C-X-C motif chemokine ligand 12): (TS20, RNA in situ) PMID:8757135
- Kdr (kinase insert domain protein receptor): (TS20, RNA in situ) PMID:8287798
- Npr3 (natriuretic peptide receptor 3): (TS20, knock-in reporter) PMID:27056912; (TS22, knock-in reporter) PMID:27056912

Identifier: EMAPA:17334
Parent terms: is a endocardial lining; part of interventricular septum
